Organism: Homo sapiens
Source: miEAA, miRTarBase mature

microRNAs (4):
- hsa-miR-155-5p
- hsa-miR-92a-3p
- hsa-miR-425-5p
- hsa-miR-186-5p

microRNA set: EIF3G
